# Neoplasms, Second Primary

Organism: Homo sapiens
Source: Harmonizome dataset HuGE Navigator Gene-Phenotype Associations
Set type: phenotype
Association: gene-phenotype associations by automated GWAS curation
Measurement: genetic association by text-mining

Genes (255):
ACVR1B, ADH5, ADH6, AGO1, AHR, ALDH18A1, ALDH2, ANGPT4, ANGPTL1, APC, ATG4A, ATG9A, ATM, ATP5F1A, ATP5MG, ATP6V1C1, AURKA, AXIN2, BAG1, BAG3, BAG5, BAX, BCL2L11, BCL2L2, BIRC5,
BIRC6, BMAL1, BMF, BNIP3L, BRCA1, BRCA2, CA9, CASP2, CASP7, CASP8, CASR, CAT, CAV1, CAV2, CBL, CD34, CD4, CD44, CDC25C, CDC7, CDK4, CDK6, CDKN1A, CDKN1B, CDKN2A,
CDKN2C, CFTR, CHEK2, CHFR, COL18A1, COX18, CTNNB1, CYP1A1, CYP24A1, CYP27A1, CYP27B1, CYP2D6, CYP2E1, CYP2R1, CYP3A4, CYP3A5, DDB2, DDX20, DGCR8, DICER1, DNMT3A, DNMT3B, DROSHA, E2F2, E2F7,
EGFR, EMC8, ENDOV, EPHX2, ERCC2, ERCC5, ERN1, EZH1, FANCD2, FAS, FASLG, FEN1, FGF2, FGF5, FGF9, FGFR3, FLT3, FOXO1, FZD3, FZD4, GC, GEMIN4, GH1, GHITM, GHR,
GHRHR, GLI1, GLI2, GPER1, GPX1, GPX7, GSTM1, GSTM3, GSTM4, GSTM5, GSTP1, GSTT1, HLA-A, HLA-B, HLX, HSPB8, ICAM1, IDE, IDH1, IDH2, IGF1, IGF1R, IGF2, IGF2-AS, IGF2BP1,
IGFBP1, IGFBP2, IGFBP3, IGFBP5, IHH, IKBKB, IL1R1, INS, INSR, IRS1, IRS2, JAK2, KIT, KMT2A, KRAS, MBD1, MDM2, MDM4, MGMT, MKI67, MLH1, MNAT1, MRC2, MSH2, MSH6,
MTHFR, MTR, NAT1, NBN, NDUFA6, NEIL2, NFKB1, NFKBIB, NHEJ1, NODAL, NOTCH1, NPM1, NQO1, NR1I2, NRAS, OGG1, PDGFB, PDGFC, PGRMC2, PIK3R1, PLK1, PMS2, PMS2P3, POLH, PON1,
PROM1, PSMD9, PTCH2, PTEN, RAD51, RAD51D, RAN, RB1, RET, RGS1, RGS10, RGS11, RGS12, RGS13, RGS14, RGS16, RGS18, RGS2, RGS20, RGS22, RGS3, RGS4, RGS5, RGS7, RGS8,
RGS9, RICTOR, RING1, RNF2, RPA1, RPS6KA3, RPS6KB1, RPS6KB2, RRM1, RRM2B, RUNX1, RXRA, SETD1A, SHH, SIRT3, SMAD1, SMAD3, SMAD7, SMC1B, SMO, SNAI1, SOS1, SP1, SPP1, SST,
SSTR1, SSTR2, SUFU, SULT1C2, SULT4A1, TET2, TLR2, TLR4, TNF, TNFRSF10B, TNFRSF10D, TNFRSF21, TNFSF10, TP53, TP73, TPMT, TSC1, TXN2, UGT2A3, UGT3A2, VDR, VEGFA, WNT11, WNT2B, WT1,
XIAP, XPO5, XRCC1, XRCC3, XRCC5
